FLI1 (Fli-1 proto-oncogene, ETS transcription factor)
Homo sapiens, ChEA3 tissue library, heart

Content: genes co-expressed with the factor in samples of this tissue

Co-expressed genes (300):
TEK, LDB2, ADGRL4, ERG, PECAM1, CD93, RHOJ, MYCT1, CDH5, SEC14L1, CASP10, EMCN, PTPRB, TM4SF18, CAV1, EFCAB14, GIMAP4, SULT1B1, SP100, CALCRL, CYRIA, WASHC4, GLCE, LPCAT2, CARD16,
ECSCR, ARHGAP29, ERAP2, FAM124B, GIMAP8, GRAMD1C, FOXO1, BMX, ELK3, NCK1, GIMAP2, MAP2, ST6GALNAC3, NR5A2, TM6SF1, YTHDC2, RAC1P2, TNRC18P1, TCF4, RAB30, MTMR10, EDN1, MTND4P23, CD9, SLFN11,
ARHGEF28, MANSC1, HMGB3P10, RPL7P18, NOSTRIN, SP140L, CARD8, TACC1, LRRC70, AC073109.2, FAM169BP, HHIP, PRR29, AC007790.4, ABCA8, EXOSC3P1, SQOR, THSD7A, CASP4, MTND5P25, AC015688.3, BNIP3P4, SWAP70, RP11-456P18.2, RPS23P8,
MTCO1P40, CYLC2, ZBTB18, RP11-460N11.2, ZNF962P, RP13-210D15.8, SUMO2P1, HNRNPA1P10, TMCC3, MGAT4A, DOCK9, RPL21P28, BCL6B, RPL29P11, TNFSF18, ZSCAN31, BMPR2, AKT3, TLR4, BLZF2P, IL6STP1, SECISBP2L, RP11-106E7.1, CYCSP45, RP11-111F16.2,
SEPTIN4, NAAA, PRRG1, FAM111A, PREX2, CARD6, CNRIP1, RP11-566K19.12, GAPDHP59, GAB2, PARP14, GOLGA6L22, ROBO4, FTH1P3, ZNF355P, CPNE8, ART4, AC009487.6, RP11-170N16.2, MTCO1P24, MTCYBP3, FOSL1P1, FREM3, EPAS1, SCOCP1,
RP11-512F24.1, RPS26P47, SNRPEP6, ALDH1A1, BCAP31P1, DCAF13P3, FAM241A, MECOM, ARHGAP25, RP11-693N9.2, ELK4, HNRNPA3P10, TGFBR2, EIF4EP2, ATR, TMEM100, LY75-CD302, MTND1P36, AC083873.4, CLEC14A, USPL1, RPL21P120, BTN3A1, RBMS2, RP11-340I6.6,
VTI1A, AC083862.6, APLN, DDX60L, MSN, POC1B, RPL17P33, TMEM150C, NFAT5, ADGRG4, RPL12P2, KLF7, RRP8, ADGRG1, PRB1, HTR5BP, HNRNPA1P50, RPL17P43, MTCO2P15, MTND4P26, RP4-814D15.2, RP11-19G24.1, GOLGA6L2, SPATA2P1, NXPE4,
TRIM34, RFLNB, RP11-92K2.2, CLEC2B, NFIB, MTND4P16, R3HDM2P1, RP11-157L3.11, AC003080.4, GIMAP6, FAM177A1, CACYBPP2, RP11-447H19.3, RP1-169K13.3, FAM180B, ACVRL1, IL6ST, THAP12P3, MPZL2, TINF2, RP11-548K12.1, WHAMMP2, RPL9P32, NRDE2, GRAP,
TIGIT, MTND2P26, RP11-84H6.1, RP11-140L24.4, HNRNPA1P63, RP11-38C17.1, PDGFB, INPP5D, THADA, DNAJB4, CHST15, SELP, SERBP1P1, ACAP2, RP11-173A8.2, TNFSF10, L3MBTL3, RHEBP2, AC108868.3, MTCYBP32, RP11-36C20.1, TRIM38, DPYD, RP11-426K3.1, APOL1,
MC2R, MTATP6P15, RP11-529F4.1, ERVFRD-3, HNRNPA3P11, PPIAP11, PARP9, NMT2, TARM1, SNTB2, VWF, ST13P19, RP11-280O24.3, HSPD1P10, EYS, CDK17, GIPC2, RP11-192M23.1, NUDT19, RP11-777J24.1, MMRN2, MTND5P14, SLC33A1, ADGRF5, TFEC,
MYRIP, PLA2G7, CASP12, GARRE1, FGL2, ADARB1, PLK2, FNTAP2, CNOT6L, ZEB1, RP5-1053E7.3, PSMC1P2, ZMAT1, RPL9P7, RP4-775C13.1, SETP4, XKR9, RP11-558O12.1, CCDC144A, GJA1P1, APOOP5, GS1-257G1.1, HEATR5A, ZBTB40, PALMD,
WSCD1, SMAP2, CXADRP2, FNDC3B, PSMD12, NHP2P2, RBMS3, HNRNPA1P42, RP11-305B6.1, RP11-18M17.1, CASP7, RP11-775J23.2, RPSAP45, OR7E128P, RPS3AP6, TRIM4, MTCO1P15, RP11-182I10.2, ESM1, PPP6C, ORC4, PRAMEF1, SLC12A2, GFOD2, VPS35P1
